Gene list: TG(22:5(4Z,7Z,10Z,13Z,16Z)/22:5(4Z,7Z,10Z,13Z,16Z)/18:3(9Z,12Z,15Z))
Species: Homo sapiens
Database: Harmonizome dataset HMDB Metabolites of Enzymes
Link: http://www.hmdb.ca/metabolites/HMDB55086
Set type: metabolite
Association: protein-metabolite associations by manual literature curation
Measurement: association by literature curation

Genes (34):
- CPT2 (carnitine palmitoyltransferase 2)
- LIPE (lipase E, hormone sensitive type)
- MOGAT1 (monoacylglycerol O-acyltransferase 1)
- APOC3 (apolipoprotein C3)
- APOE (apolipoprotein E)
- PNLIP (pancreatic lipase)
- LIPG (lipase G, endothelial type)
- CETP (cholesteryl ester transfer protein)
- MTTP (microsomal triglyceride transfer protein)
- MOGAT2 (monoacylglycerol O-acyltransferase 2)
- MOGAT3 (monoacylglycerol O-acyltransferase 3)
- CEL (carboxyl ester lipase)
- PNLIPRP1 (pancreatic lipase related protein 1)
- CES1 (carboxylesterase 1)
- LPL (lipoprotein lipase)
- APOA4 (apolipoprotein A4)
- PNPLA4 (patatin like domain 4, phospholipase and triacylglycerol lipase)
- CD36 (CD36 molecule (CD36 blood group))
- APOB (apolipoprotein B)
- SLC27A1 (solute carrier family 27 member 1)
- LIPA (lipase A, lysosomal acid type)
- PLB1 (phospholipase B1)
- CPT1B (carnitine palmitoyltransferase 1B)
- LIPF (lipase F, gastric type)
- APOA1 (apolipoprotein A1)
- CPT1A (carnitine palmitoyltransferase 1A)
- P4HB (prolyl 4-hydroxylase subunit beta)
- LIPC (lipase C, hepatic type)
- APOA5 (apolipoprotein A5)
- PNLIPRP2 (pancreatic lipase related protein 2 (gene/pseudogene))
- DGAT2 (diacylglycerol O-acyltransferase 2)
- PNPLA3 (patatin like domain 3, 1-acylglycerol-3-phosphate O-acyltransferase)
- MGLL (monoglyceride lipase)
- DGAT1 (diacylglycerol O-acyltransferase 1)
